Organism: Homo sapiens
Source: Enrichr library COVID-19 Related Gene Sets 2021
Set type: gene sets from coronavirus studies: infection signatures, host interactors and screen hits
Resource: https://maayanlab.cloud/covid19/

Genes (460):
ABL2, ACAN, ACBD3, ACHE, ADM5, ADNP2, AEBP2, AEN, ANKRD12, ANKRD49, AOC3, AP5Z1, APAF1, ARC, ARGLU1, ARHGAP30, ARID2, ARID4B, ARL14, ARL5B, ARMCX3, ARMCX5, ARRDC3, ASPM, ASS1,
ATAD2B, ATF3, B3GALNT2, B3GNT5, BBC3, BCL10, BCL3, BCORL1, BDP1, BHLHE40, BHLHE41, BRAF, BRD10, BRD4, BRPF1, BTG1, BTG2, C1R, C1S, C3, CA2, CACTIN, CARD9, CCDC71L, CCL2,
CCL20, CCNG1, CCNL1, CCNT1, CCNT2, CD200R1, CD83, CDK5R1, CDKN1B, CEBPB, CEBPD, CELF1, CEP350, CEP85L, CEP95, CFB, CFI, CHD1, CHD2, CHD9, CHIC1, CHIC2, CHST2, CLK1, CLK4,
CNOT4, CNOT6, COL2A1, CP, CPEB2, CPEB4, CREBRF, CRKL, CRTC2, CSF1, CSRNP1, CTDSP2, CXCL1, CXCL2, CXCL3, CXCL5, CYLD, DBP, DCUN1D3, DDIT3, DDIT4, DEPDC7, DIDO1, DLX2, DMTF1,
DR1, DUSP16, DUSP8, DYRK1A, EAF1, EDA2R, EFNA1, EFNB1, EGR1, EGR2, EID2B, ELL2, EPC1, EPM2AIP1, EREG, ERF, ERI2, ESF1, ETV3, EVA1C, EVPL, EXOC8, FBRS, FBXW7, FEM1C,
FGA, FGB, FGFR1OP2, FGG, FLCN, FNIP1, FOS, FOSB, FOXA2, FOXC1, FOXC2, FOXD3, FOXN2, FRMD4B, FRS2, FST, FZD5, GADD45A, GADD45B, GDF15, GEM, GPATCH8, GPBP1, GPBP1L1, GPCPD1,
GPR142, GPRIN3, GRHL1, GRPEL2, HBP1, HCFC2, HDAC9, HES1, HIVEP1, HIVEP2, HLA-B, HLA-F, HMGN2, HNRNPH3, HOXA3, HYCC2, ICAM1, ICAM5, ICOSLG, ID1, ID3, IER2, IER3, IER5, IER5L,
IGFBP1, IKZF5, IL23A, ING3, INO80, INO80D, INTS6, IRF1, IRF2BP2, IRF2BPL, IRF9, IRGQ, JMJD1C, JUN, JUNB, JUND, KANSL1, KDM6A, KDM6B, KIAA1586, KIF20B, KLF10, KLF5, LACC1, LAMTOR3,
LBP, LTB, LYSMD3, MAFF, MAFK, MAP3K8, MAP3K9, MAPK8IP2, MARCKS, MAST4, MBIP, MCL1, MDM2, MDM4, MED1, MED13, MED26, MED9, MEX3C, MIER1, MIER3, MITD1, MSL2, MXD1, MYNN,
MYSM1, NAMPT, NECAP1, NEURL3, NFAT5, NFIL3, NFKB1, NFKB2, NFKBIA, NFKBIB, NFKBID, NFKBIE, NFKBIZ, NGDN, NNMT, NOC3L, NR1D1, NR4A1, NR4A3, NTNG2, NXT2, ODC1, PARD6B, PAXBP1, PCF11,
PDE4B, PDE4D, PDK4, PER1, PER3, PGAP1, PHIP, PIGA, PIM1, PIM3, PLD6, PLEKHF2, PLEKHG2, PMAIP1, PNN, PNRC1, PNRC2, POU2F1, POU2F2, PPARGC1A, PPM1D, PPP1R10, PPP1R15A, PPP1R15B, PPP1R18,
PPTC7, PRPF38A, PRPF39, PRR14, PRX, PTGS2, PTP4A1, PURB, RAB24, RAB2B, RAP2B, RASD1, RASSF8, RASSF9, RBAK, RBBP6, RBM12B, RBM39, RBM48, RBPJ, RCHY1, REL, RELB, RFX7, RIMKLB,
RLF, RLIM, RNF11, RNF6, RSF1, RSRC2, SAMD11, SCAF4, SDC4, SDE2, SELE, SERTAD2, SERTAD3, SETD2, SIAH1, SIM2, SIN3A, SIX4, SKIL, SLC12A6, SLC12A7, SLC30A1, SLC45A4, SLC7A2, SMC4,
SMCHD1, SMNDC1, SNAP25, SNIP1, SNRNP27, SNX16, SOCS3, SOCS4, SOCS5, SP3, SPRY1, SPRY4, SPTSSA, SRFBP1, SRSF1, SRSF6, STAT1, STRIP2, STRN3, SUZ12, TAB3, TAF13, TAF1D, TBK1, TEF,
TET2, TET3, TGIF2, TGM2, TGS1, THAP1, THAP2, THUMPD1, THUMPD2, TICAM1, TIGD1, TIPARP, TLK2, TNF, TNFAIP3, TNFAIP8, TOB1, TOPORS, TOR1AIP2, TP53INP1, TRIM59, TRMT10C, TSC22D2, TSPYL4, TTC32,
TYW5, UAP1L1, UBR5, UFM1, UHMK1, USP15, USP36, USP37, USP42, USPL1, UTP15, VAMP2, VCPIP1, VEZF1, WDR26, WDR43, WRAP53, WTAP, YAF2, YOD1, YTHDF2, YTHDF3, YY1AP1, ZBED5, ZBTB1,
ZBTB10, ZBTB11, ZBTB21, ZBTB34, ZBTB43, ZBTB48, ZBTB5, ZBTB6, ZBTB7B, ZC3H11A, ZC3H12A, ZC3H12C, ZC3H4, ZCCHC10, ZCCHC3, ZFC3H1, ZFP36, ZFP37, ZKSCAN8, ZNF12, ZNF121, ZNF184, ZNF195, ZNF211, ZNF217,
ZNF24, ZNF267, ZNF281, ZNF292, ZNF317, ZNF324, ZNF337, ZNF430, ZNF436, ZNF451, ZNF484, ZNF503, ZNF518B, ZNF555, ZNF557, ZNF567, ZNF57, ZNF596, ZNF614, ZNF627, ZNF639, ZNF654, ZNF711, ZNF764, ZNF77,
ZNF770, ZNF776, ZNF79, ZNF8, ZNF805, ZNF830, ZNF845, ZNF92, ZRANB2, ZSWIM6

Gene set: 500 genes up-regulated by SARS-CoV-2 (0.2 MOI) in human A549 cells transduced with ACE2 vector from GSE147507
Study: GSE147507
